PD138933
Homo sapiens, Probes & Drugs

Targets (5):
- CAVIN4 (caveolae associated protein 4): covalent
- METAP1 (methionyl aminopeptidase 1): covalent
- MURB: covalent
- MURD: covalent
- MURE: covalent
